microRNA set: SEPT7P2
Species: Homo sapiens
Database: miEAA, NPInter mature

microRNAs (30):
- hsa-miR-425-5p
- hsa-miR-708-3p
- hsa-miR-199a-5p
- hsa-miR-323a-3p
- hsa-miR-15b-5p
- hsa-miR-33a-3p
- hsa-miR-379-3p
- hsa-miR-489-3p
- hsa-miR-485-3p
- hsa-miR-16-1-3p
- hsa-miR-147b-3p
- hsa-miR-23a-3p
- hsa-miR-130a-3p
- hsa-miR-3139
- hsa-miR-195-3p
- hsa-miR-154-3p
- hsa-miR-384
- hsa-miR-455-3p
- hsa-miR-539-3p
- hsa-miR-409-5p
- hsa-miR-424-5p
- hsa-miR-33b-3p
- hsa-miR-28-3p
- hsa-miR-339-5p
- hsa-miR-23b-3p
- hsa-miR-487a-3p
- hsa-miR-23c
- hsa-miR-9-5p
- hsa-miR-199b-5p
- hsa-miR-497-3p
